notch signaling pathway involved in regulation of secondary heart field cardioblast proliferation
Homo sapiens, Harmonizome dataset GO Biological Process Annotations

The series of molecular signals initiated by binding of an extracellular ligand to a Notch receptor on the surface of the target cell contributing to the modulation of the frequency, rate or extent of cardioblast proliferation in the secondary heart field. A cardioblast is a cardiac precursor cell. It is a cell that has been committed to a cardiac fate, but will undergo more cell division rather than terminally differentiating. (Gene Ontology, GO_0003270)

Link: http://amigo.geneontology.org/amigo/term/GO:0003270
Set type: biological process
Association: gene-biological process associations from curated gene annotations
Measurement: association by literature curation

Genes (1):
- NOTCH1 (notch receptor 1)
